Organism: Rattus norvegicus
Source: Gene Ontology annotations
Aspect: biological process
Evidence codes: IEA electronic annotation; ISO sequence orthology

Genes annotated directly (4):
- Ntrk3 (neurotrophic receptor tyrosine kinase 3): involved in, IEA
- Gfra1 (GDNF family receptor alpha 1): involved in, IEA
- Cd2ap (CD2-associated protein): acts upstream of or within, ISO
- Ntrk2 (neurotrophic receptor tyrosine kinase 2): involved in, IEA

Further genes annotated to more specific terms (24):
- Src (SRC proto-oncogene, non-receptor tyrosine kinase)
- Bdnf (brain-derived neurotrophic factor)
- Zfyve27 (zinc finger FYVE-type containing 27)
- Ngf (nerve growth factor)
- Shoc2 (SHOC2 leucine-rich repeat scaffold protein)
- Ntrk1 (neurotrophic receptor tyrosine kinase 1)
- Ntf3 (neurotrophin 3)
- Bcar1 (BCAR1 scaffold protein, Cas family member)
- Mageh1 (MAGE family member H1)
- Akt1s1 (AKT1 substrate 1)
- Coro1a (coronin 1A)
- Ptpn11 (protein tyrosine phosphatase, non-receptor type 11)
- Magi2 (membrane associated guanylate kinase, WW and PDZ domain containing 2)
- Rapgef2 (Rap guanine nucleotide exchange factor 2)
- Casp3 (caspase 3)
- Kidins220 (kinase D-interacting substrate 220)
- Raf1 (Raf-1 proto-oncogene, serine/threonine kinase)
- Ndn (necdin, MAGE family member)
- Rap1a (RAP1A, member of RAS oncogene family)
- Hap1 (huntingtin-associated protein 1)
- Ntf4 (neurotrophin 4)
- Ddit4 (DNA-damage-inducible transcript 4)
- Sos1 (SOS Ras/Rac guanine nucleotide exchange factor 1)
- Rapgef1 (Rap guanine nucleotide exchange factor 1)

GO term: neurotrophin signaling pathway
The series of molecular signals initiated by neurotrophin binding to its receptor on the surface of a target cell, and ending with the regulation of a downstream cellular process, e.g. transcription. Neurotrophins are a family of secreted growth factors that induce the survival, development, and function of neurons.
Identifier: GO:0038179
Synonyms: neurotrophin receptor signaling pathway
Parent terms: is a cell surface receptor signaling pathway; part of cellular response to growth factor stimulus
Child terms with annotated genes: nerve growth factor signaling pathway (13); neurotrophin TRK receptor signaling pathway (15)
